Phenotype: Metrorrhagia
Species: Homo sapiens
Database: Human Phenotype Ontology gene annotations
Description: Bleeding at irregular intervals.
Identifier: HP:0100608
Synonyms: Abnormal uterus bleeding; Intermenstrual bleeding; Menstrual spotting
Parent terms: is a Abnormality of the menstrual cycle

Genes with this phenotype in their diseases (26):
- ACTN1 (actinin alpha 1): Autosomal dominant macrothrombocytopenia (ORPHA:140957, occasional)
- BCOR (BCL6 corepressor): Acute promyelocytic leukemia (ORPHA:520, very rare)
- F5 (coagulation factor V): Congenital factor V deficiency (ORPHA:326, very rare)
- FIP1L1 (factor interacting with PAPOLA and CPSF1): Acute promyelocytic leukemia (ORPHA:520, very rare)
- FLI1 (Fli-1 proto-oncogene, ETS transcription factor): Peripheral primitive neuroectodermal tumor (ORPHA:370348, occasional)
- GFI1B (growth factor independent 1B transcriptional repressor): Autosomal dominant macrothrombocytopenia (ORPHA:140957, occasional)
- GP1BA (glycoprotein Ib platelet subunit alpha): Autosomal dominant macrothrombocytopenia (ORPHA:140957, occasional)
- GP1BB (glycoprotein Ib platelet subunit beta): Autosomal dominant macrothrombocytopenia (ORPHA:140957, occasional)
- HPS5 (HPS5 biogenesis of lysosomal organelles complex 2 subunit 2): Hermansky-Pudlak syndrome 5 (OMIM:614074, 1/3)
- IRF2BP2 (interferon regulatory factor 2 binding protein 2): Acute promyelocytic leukemia (ORPHA:520, very rare)
- ITGA2B (integrin subunit alpha 2b): Autosomal dominant macrothrombocytopenia (ORPHA:140957, occasional)
- ITGB3 (integrin subunit beta 3): Autosomal dominant macrothrombocytopenia (ORPHA:140957, occasional)
- NABP1 (nucleic acid binding protein 1): Acute promyelocytic leukemia (ORPHA:520, very rare)
- NPM1 (nucleophosmin 1): Acute promyelocytic leukemia (ORPHA:520, very rare)
- NUMA1 (nuclear mitotic apparatus protein 1): Acute promyelocytic leukemia (ORPHA:520, very rare)
- PML (PML nuclear body scaffold): Acute promyelocytic leukemia (ORPHA:520, very rare)
- PRKAR1A (protein kinase cAMP-dependent type I regulatory subunit alpha): Acute promyelocytic leukemia (ORPHA:520, very rare)
- RARA (retinoic acid receptor alpha): Acute promyelocytic leukemia (ORPHA:520, very rare)
- STAT3 (signal transducer and activator of transcription 3): Acute promyelocytic leukemia (ORPHA:520, very rare)
- STAT5B (signal transducer and activator of transcription 5B): Acute promyelocytic leukemia (ORPHA:520, very rare)
- TBL1XR1 (TBL1X/Y related 1): Acute promyelocytic leukemia (ORPHA:520, very rare)
- TPM4 (tropomyosin 4): Autosomal dominant macrothrombocytopenia (ORPHA:140957, occasional)
- TRPM7 (transient receptor potential cation channel subfamily M member 7): Autosomal dominant macrothrombocytopenia (ORPHA:140957, occasional)
- TUBA8 (tubulin alpha 8): Autosomal dominant macrothrombocytopenia (ORPHA:140957, occasional)
- TUBB1 (tubulin beta 1 class VI): Autosomal dominant macrothrombocytopenia (ORPHA:140957, occasional)
- ZBTB16 (zinc finger and BTB domain containing 16): Acute promyelocytic leukemia (ORPHA:520, very rare)
